Smad4 (SMAD family member 4) (part 3 of 4)
Mus musculus, TFLink, small- and large-scale evidence

Targets, continued:
Pts, Pttg1, Pttg1ip, Pum1, Pum2, Pum3, Pura, Purb, Purg, Pus1, Pus10, Pus3, Pus7, Pusl1, Pvr, Pwp1, Pwp2, Pwwp2a, Pwwp2b, Pwwp3a, Pxdc1, Pxdn, Pxk, Pxmp2, Pxn,
Pxylp1, Pycard, Pycr3, Pygb, Pygl, Pygm, Pygo2, Pym1, Pyroxd1, Pyroxd2, Pyurf, Qars1, Qdpr, Qki, Qrfprl, Qrich1, Qrich2, Qrsl1, Qser1, Qsox1, Qsox2, Qtman, Qtrt1, Qtrt2, R3hcc1,
R3hcc1l, R3hdm1, R3hdm2, R3hdm4, Rab10, Rab11a, Rab11b, Rab11fip1, Rab11fip2, Rab11fip3, Rab11fip4, Rab12, Rab13, Rab14, Rab15, Rab18, Rab19, Rab1a, Rab21, Rab22a, Rab23, Rab24, Rab26, Rab27a, Rab27b,
Rab28, Rab29, Rab2a, Rab2b, Rab30, Rab31, Rab32, Rab33b, Rab34, Rab36, Rab37, Rab38, Rab39a, Rab3a, Rab3c, Rab3d, Rab3gap1, Rab3gap2, Rab3il1, Rab3ip, Rab40c, Rab42, Rab43, Rab4a, Rab4b,
Rab5b, Rab5c, Rab5if, Rab6a, Rab7, Rab7b, Rab8a, Rab8b, Rabac1, Rabep1, Rabgap1, Rabgap1l, Rabgef1, Rabggta, Rabggtb, Rabif, Rabl2, Rabl6, Rac1, Racgap1, Rack1, Rad1, Rad17, Rad18, Rad23a,
Rad23b, Rad50, Rad51, Rad51ap1, Rad51c, Rad51d, Rad52, Rad54b, Rad54l, Rad54l2, Rad9b, Radil, Rae1, Raet1e, Raf1, Rai1, Rai14, Ralb, Ralbp1, Ralgapa1, Ralgapa2, Ralgapb, Ralgds, Ralgps1, Ralgps2,
Raly, Ramac, Ramp2, Ramp3, Ran, Ranbp1, Ranbp10, Ranbp17, Ranbp2, Ranbp3, Ranbp6, Ranbp9, Rangap1, Rap1a, Rap1b, Rap1gap, Rap1gap2, Rap1gds1, Rap2a, Rap2c, Rapgef1, Rapgef2, Rapgef3, Rapgef4, Rapgef6,
Rapgefl1, Raph1, Rapsn, Rara, Rarb, Rarg, Rars1, Rars2, Rasa1, Rasa2, Rasal2, Rasal3, Rasd1, Rasef, Rasgef1a, Rasgef1b, Rasgrp2, Rasgrp3, Rasgrp4, Rasip1, Rasl11a, Rasl11b, Rasl2-9, Rassf1, Rassf10,
Rassf2, Rassf3, Rassf4, Rassf5, Rassf6, Rassf7, Rassf8, Raver1, Raver2, Rb1, Rb1cc1, Rbak, Rbbp4, Rbbp5, Rbbp6, Rbbp7, Rbbp8, Rbbp8nl, Rbbp9, Rbck1, Rbfox2, Rbfox3, Rbis, Rbks, Rbl1,
Rbl2, Rbm12, Rbm14, Rbm15, Rbm17, Rbm18, Rbm19, Rbm20, Rbm22, Rbm24, Rbm25, Rbm26, Rbm27, Rbm33, Rbm34, Rbm38, Rbm39, Rbm4, Rbm42, Rbm45, Rbm47, Rbm48, Rbm4b, Rbm5, Rbm6,
Rbm7, Rbm8a, Rbms1, Rbms2, Rbmx2, Rbmxl1, Rbmxl2, Rbp2, Rbpj, Rbpjl, Rbpms, Rbpms2, Rbsn, Rbx1, Rc3h1, Rc3h2, Rcan1, Rcan2, Rcan3, Rcbtb1, Rcc1, Rcc1l, Rcc2, Rccd1, Rce1,
Rchy1, Rcl1, Rcn1, Rcn2, Rcn3, Rcor1, Rcor2, Rcor3, Rcsd1, Rdh10, Rdh13, Rdh14, Rdh5, Rdm1, Rdx, Rec8, Recql, Recql4, Recql5, Reep2, Reep4, Reep5, Reep6, Relb, Relch,
Rell1, Rell2, Relt, Rep15, Repin1, Reps1, Reps2, Rer1, Rere, Rerg, Resf1, Rest, Retreg1, Retreg2, Retreg3, Retsat, Rev1, Rev3l, Rex1bd, Rexo1, Rexo2, Rexo4, Rexo5, Rfc1, Rfc2,
Rfc3, Rfc4, Rfesd, Rffl, Rfk, Rflna, Rflnb, Rfng, Rft1, Rftn1, Rfwd3, Rfx1, Rfx3, Rfx4, Rfxank, Rfxap, Rgcc, Rgl1, Rgl2, Rgma, Rgp1, Rgs12, Rgs14, Rgs17, Rgs19,
Rgs2, Rgs20, Rgs22, Rgs3, Rgs6, Rgs7, Rgs8, Rgs9, Rgs9bp, Rhbdd1, Rhbdd2, Rhbdd3, Rhbdf1, Rhbdf2, Rhbdl2, Rhbdl3, Rheb, Rhebl1, Rhoa, Rhob, Rhobtb1, Rhobtb2, Rhobtb3, Rhoc, Rhof,
Rhog, Rhoj, Rhoq, Rhot1, Rhot2, Rhou, Rhpn2, Ric1, Ric8a, Ric8b, Rictor, Rif1, Rigi, Rilpl1, Rimbp2, Rimkla, Rimklb, Rims2, Rin1, Rin2, Rin3, Ring1, Rint1, Riok2, Riok3,
Riox1, Riox2, Ripk1, Ripk2, Ripk4, Ripor1, Ripor2, Ripor3, Ripply1, Rit1, Rita1, Rlf, Rlim, Rmc1, Rmdn1, Rmdn3, Rmi1, Rmnd1, Rmnd5a, Rmnd5b, Rmp64, Rnase4, Rnaseh1, Rnaseh2a, Rnaseh2b,
Rnasek, Rnasel, Rnd2, Rnd3, Rnf10, Rnf103, Rnf11, Rnf111, Rnf113a1, Rnf114, Rnf115, Rnf121, Rnf122, Rnf123, Rnf125, Rnf126, Rnf128, Rnf13, Rnf130, Rnf139, Rnf14, Rnf141, Rnf144a, Rnf144b, Rnf145,
Rnf146, Rnf149, Rnf150, Rnf157, Rnf166, Rnf167, Rnf168, Rnf169, Rnf170, Rnf182, Rnf185, Rnf187, Rnf19a, Rnf19b, Rnf2, Rnf20, Rnf208, Rnf214, Rnf215, Rnf216, Rnf220, Rnf224, Rnf225, Rnf227, Rnf24,
Rnf25, Rnf32, Rnf34, Rnf38, Rnf39, Rnf4, Rnf40, Rnf41, Rnf43, Rnf44, Rnf5, Rnf6, Rnf7, Rnf8, Rnft1, Rnft2, Rngtt, Rnh1, Rnls, Rnmt, Rnpc3, Rnpep, Rnpepl1, Rnps1, Ro60,
Robo1, Robo3, Robo4, Rock1, Rock2, Rogdi, Rom1, Romo1, Ror1, Ror2, Rora, Rorc, Rpa1, Rpa3, Rpain, Rpap1, Rpap2, Rpap3, Rpe, Rpf1, Rpf2, Rpgrip1l, Rph3a, Rpia, Rpl10,
Rpl10a, Rpl11, Rpl12, Rpl13, Rpl13a, Rpl14, Rpl15, Rpl17, Rpl18, Rpl18a, Rpl19, Rpl21, Rpl22, Rpl22l1, Rpl23, Rpl23a, Rpl26, Rpl27, Rpl27a, Rpl28, Rpl29, Rpl3, Rpl30, Rpl31, Rpl32,
Rpl34, Rpl35, Rpl35a, Rpl36, Rpl36a, Rpl37, Rpl38, Rpl4, Rpl41, Rpl5, Rpl6, Rpl7, Rpl7l1, Rpl9, Rplp0, Rplp1, Rplp2, Rpn1, Rpn2, Rpp14, Rpp21, Rpp30, Rpp38, Rprd1a, Rprd1b,
Rprd2, Rprml, Rps10, Rps11, Rps12, Rps13, Rps14, Rps15, Rps15a, Rps16, Rps17, Rps18, Rps19, Rps19bp1, Rps2, Rps20, Rps21, Rps23, Rps23rg1, Rps25, Rps26, Rps27, Rps27a, Rps27l, Rps28,
Rps29, Rps3, Rps3a1, Rps4x, Rps6, Rps6ka1, Rps6ka2, Rps6ka4, Rps6ka5, Rps6ka6, Rps6kb1, Rps6kb2, Rps6kl1, Rps7, Rps8, Rps9, Rptor, Rpusd2, Rpusd4, Rraga, Rragb, Rragc, Rras, Rras2, Rreb1,
Rrm1, Rrm2, Rrn3, Rrp1, Rrp12, Rrp15, Rrp1b, Rrp36, Rrp7a, Rrp8, Rrp9, Rrs1, Rsad1, Rsad2, Rsbn1, Rsbn1l, Rsf1, Rsl1d1, Rsl24d1, Rsph10b, Rsph3b, Rsph9, Rspo1, Rspo4, Rspry1,
Rsrc2, Rsrp1, Rsu1, Rtca, Rtcb, Rtel1, Rtf1, Rtf2, Rtkn2, Rtl6, Rtl8b, Rtn1, Rtn2, Rtn3, Rtn4, Rtn4ip1, Rtn4rl1, Rtp3, Rtraf, Rttn, Rubcn, Rufy2, Rufy3, Rufy4, Rundc3a,
Rundc3b, Runx1t1, Runx2, Runx3, Rusc1, Rusc2, Rusf1, Ruvbl1, Ruvbl2, Rwdd1, Rwdd2a, Rwdd2b, Rwdd3, Rwdd4a, Rxra, Rxrb, Rxrg, Rxylt1, Rybp, Ryk, Ryr2, S100a1, S100a10, S100a11, S100a13,
S100a16, S100a6, S100pbp, S1pr1, S1pr2, S1pr3, Saal1, Sack1b, Sack1e, Sack1g, Sack1h, Sacm1l, Sacs, Sae1, Safb, Safb2, Sall2, Sall3, Samd1, Samd14, Samd15, Samd4, Samd8, Samhd1, Samm50,
Samsn1, Samtor, Sanbr, Sap30, Sap30bp, Sapcd1, Sapcd2, Sar1a, Sar1b, Saraf, Sardh, Sarnp, Sars1, Sart1, Sart3, Sash1, Sass6, Sat1, Satb1, Satb2, Sav1, Saxo2, Saxo6, Sbds, Sbf1,
Sbf2, Sbk1, Sbk2, Sbno1, Sbno2, Sbspon, Sc5d, Scaf1, Scaf11, Scaf4, Scaf8, Scai, Scamp1, Scamp2, Scamp3, Scamp4, Scamp5, Scap, Scarb1, Scarb2, Scarf1, Sccpdh, Scd1, Scfd1, Scfd2,
Scg3, Scg5, Scgb1c1, Scgn, Schip1, Sclt1, Scmh1, Scml4, Scn1b, Scn2a, Scn3a, Scn3b, Scn8a, Scn9a, Scnm1, Scnn1a, Scnn1g, Sco1, Sco2, Scp2, Scpep1, Scrib, Scrn1, Scrn2, Scrn3,
Scrt1, Sct, Scube1, Scube2, Scube3, Scx, Scyl1, Scyl2, Scyl3, Sdad1, Sdc1, Sdc2, Sdc3, Sdc4, Sdcbp, Sdcbp2, Sdccag8, Sde2, Sdf2, Sdf2l1, Sdf4, Sdha, Sdhaf2, Sdhaf3, Sdhb,
Sdhc, Sdhd, Sdk1, Sdk2, Sdr39u1, Sec13, Sec14l1, Sec14l2, Sec14l3, Sec14l5, Sec16a, Sec16b, Sec22a, Sec22b, Sec22c, Sec23a, Sec23b, Sec23ip, Sec24a, Sec24b, Sec24c, Sec24d, Sec31a, Sec61a1, Sec61a2,
Sec61b, Sec62, Sec63, Secisbp2, Secisbp2l, Seh1l, Sel1l, Sel1l3, Selenbp1, Selenof, Selenoi, Selenok, Selenom, Selenoo, Selenop, Selenos, Selenot, Selenow, Selp, Selplg, Sem1, Sema3b, Sema3c, Sema3e, Sema3f,
Sema3g, Sema4a, Sema4b, Sema4c, Sema4d, Sema4g, Sema5a, Sema6a, Sema6b, Sema6c, Sema6d, Sema7a, Senp1, Senp2, Senp3, Senp5, Senp6, Senp7, Sephs1, Sephs2, Sepsecs, Septin10, Septin11, Septin2, Septin3,
Septin6, Septin7, Septin8, Septin9, Serac1, Serbp1, Serf1, Serf2, Sergef, Serhl, Serinc1, Serinc3, Serinc5, Serp1, Serpina3f, Serpina3i, Serpinb6a, Serpinb8, Serpine1, Serpine2, Serping1, Serpinh1, Serpini1, Sertad1, Sertad2,
Sertad3, Sertad4, Sesn1, Sesn2, Sesn3, Set, Setd1a, Setd1b, Setd2, Setd3, Setd5, Setd6, Setd7, Setdb2, Setmar, Setx, Sez6, Sez6l, Sf1, Sf3a1, Sf3a3, Sf3b1, Sf3b2, Sf3b3, Sf3b4,
Sf3b6, Sfi1, Sfmbt1, Sfr1, Sfrp2, Sfswap, Sft2d1, Sft2d2, Sfta2, Sfxn2, Sfxn4, Sgcd, Sgf29, Sgip1, Sgk1, Sgk3, Sgms1, Sgms2, Sgo1, Sgo2, Sgpl1, Sgsh, Sgsm1, Sgsm2, Sgsm3,
Sgta, Sgtb, Sh2b1, Sh2b2, Sh2b3, Sh2d1a, Sh2d2a, Sh2d3c, Sh2d5, Sh3bgrl, Sh3bgrl2, Sh3bgrl3, Sh3bp2, Sh3bp4, Sh3bp5, Sh3bp5l, Sh3d19, Sh3gl1, Sh3glb1, Sh3kbp1, Sh3pxd2a, Sh3pxd2b, Sh3rf1, Sh3rf3, Sh3tc1,
Sh3tc2, Sh3yl1, Shank1, Shank2, Shank3, Sharpin, Shb, Shc1, Shc4, Shcbp1, She, Shf, Shfl, Shisa2, Shisa4, Shisa5, Shisa7, Shld1, Shld2, Shmt1, Shoc2, Shprh, Shq1, Shroom1, Shroom2,
Shroom3, Shroom4, Siae, Siah1a, Siah2, Sidt2, Sigmar1, Sik1, Sik2, Sik3, Sike1, Sil1, Simc1, Sin3a, Sin3b, Sinhcaf, Sipa1, Sipa1l1, Sipa1l2, Sipa1l3, Siral2, Sirpa, Sirt1, Sirt2, Sirt3,
Sirt4, Sirt6, Sirt7, Siva1, Six1, Six2, Six5, Ska2, Skap1, Skap2, Ski, Skic2, Skic3, Skic8, Skil, Skp1, Skp2, Slain1, Slain2, Slamf6, Slbp, Slc10a6, Slc10a7, Slc11a1, Slc11a2,
Slc12a2, Slc12a4, Slc12a6, Slc12a7, Slc12a8, Slc12a9, Slc13a2, Slc13a4, Slc14a1, Slc15a1, Slc15a4, Slc16a1, Slc16a10, Slc16a11, Slc16a13, Slc16a3, Slc16a4, Slc16a5, Slc16a6, Slc16a9, Slc17a5, Slc17a6, Slc18a3, Slc19a1, Slc19a2,
Slc19a3, Slc1a1, Slc1a3, Slc1a4, Slc1a5, Slc20a2, Slc22a15, Slc22a23, Slc22a5, Slc23a2, Slc23a4, Slc24a3, Slc25a1, Slc25a10, Slc25a11, Slc25a12, Slc25a13, Slc25a15, Slc25a16, Slc25a17, Slc25a18, Slc25a20, Slc25a21, Slc25a22, Slc25a23,
Slc25a25, Slc25a26, Slc25a27, Slc25a28, Slc25a29, Slc25a3, Slc25a30, Slc25a32, Slc25a33, Slc25a34, Slc25a35, Slc25a36, Slc25a38, Slc25a39, Slc25a4, Slc25a40, Slc25a42, Slc25a44, Slc25a45, Slc25a47, Slc25a5, Slc25a51, Slc25a53, Slc26a11, Slc26a2,
Slc26a5, Slc26a6, Slc27a2, Slc27a4, Slc29a1, Slc29a2, Slc2a1, Slc2a13, Slc2a3, Slc2a4, Slc2a6, Slc2a8, Slc2a9, Slc30a1, Slc30a2, Slc30a3, Slc30a4, Slc30a5, Slc30a6, Slc30a7, Slc30a9, Slc31a1, Slc31a2, Slc33a1, Slc33a2,
Slc35a1, Slc35a3, Slc35a4, Slc35a5, Slc35b1, Slc35b2, Slc35b3, Slc35b4, Slc35d1, Slc35e1, Slc35e2, Slc35e3, Slc35e4, Slc35f1, Slc35f5, Slc35g1, Slc35g2, Slc35h1, Slc36a1, Slc36a4, Slc37a2, Slc37a3, Slc37a4, Slc38a10, Slc38a12,
Slc38a2, Slc38a3, Slc38a6, Slc38a7, Slc38a9, Slc39a1, Slc39a13, Slc39a14, Slc39a2, Slc39a3, Slc39a4, Slc39a6, Slc39a7, Slc39a9, Slc3a2, Slc41a1, Slc41a2, Slc43a1, Slc43a2, Slc43a3, Slc44a1, Slc44a2, Slc45a3, Slc45a4, Slc46a3,
Slc48a1, Slc49a4, Slc4a1ap, Slc4a2, Slc4a4, Slc4a5, Slc4a7, Slc4a8, Slc52a2, Slc52a3, Slc5a11, Slc5a3, Slc5a5, Slc5a6, Slc60a2b, Slc60a2c, Slc61a1, Slc66a2, Slc66a3, Slc67a1, Slc68a1, Slc68a2, Slc6a13, Slc6a16, Slc6a6,
Slc6a7, Slc6a8, Slc6a9, Slc71a2, Slc72a1, Slc75a1, Slc7a1, Slc7a14, Slc7a2, Slc7a3, Slc7a5, Slc7a6, Slc7a6os, Slc7a7, Slc8a2, Slc8a3, Slc8b1, Slc9a1, Slc9a2, Slc9a5, Slc9a7, Slc9a8, Slc9a9, Slc9b1, Slco2a1,
Slco2b1, Slco5a1, Slf2, Slfn5, Slirp, Slit2, Slit3, Slitrk2, Slk, Slmap, Slpi, Sltm, Slu7, Slx1b, Slx4, Slx4ip, Slx9, Smad1, Smad2, Smad3, Smad4, Smad5, Smad6, Smad7, Smagp,
Smap1, Smap2, Smarca4, Smarca5, Smarcad1, Smarcc1, Smarcc2, Smarcd1, Smarcd2, Smarcd3, Smarce1, Smc1a, Smc2, Smc3, Smc4, Smc5, Smc6, Smchd1, Smcr8, Smdt1, Smg1, Smg5, Smg6, Smg7, Smg8,
Smg9, Smim1, Smim10l1, Smim11, Smim12, Smim13, Smim14, Smim20, Smim26, Smim29, Smim3, Smim30, Smim43, Smim5, Smim7, Smim8, Smn1, Smndc1, Smo, Smoc1, Smox, Smpd1, Smpd2, Smpd3, Smpd4,
Smpd5, Sms, Smtn, Smtnl2, Smu1, Smurf1, Smurf2, Smyd2, Smyd4, Snai1, Snai2, Snai3, Snap23, Snap25, Snap29, Snap47, Snap91, Snapc1, Snapc2, Snapc3, Snapc4, Snapc5, Snapin, Sncb, Snd1,
Snf8, Snhg11, Snhg16, Snip1, Snn, Snph, Snrk, Snrnp200, Snrnp25, Snrnp27, Snrnp35, Snrnp40, Snrnp48, Snrnp70, Snrpa, Snrpa1, Snrpb, Snrpb2, Snrpc, Snrpd1, Snrpd3, Snrpe, Snrpf, Snrpg, Sntb2,
Sntg2, Snu13, Snupn, Snw1, Snx1, Snx10, Snx11, Snx12, Snx13, Snx14, Snx15, Snx16, Snx17, Snx18, Snx19, Snx2, Snx21, Snx24, Snx25, Snx27, Snx29, Snx3, Snx30, Snx32, Snx33,
Snx5, Snx6, Snx7, Snx8, Soat1, Sobp, Socs1, Socs2, Socs3, Socs4, Socs5, Socs6, Socs7, Sod1, Sod2, Sod3, Son, Sorbs2, Sorbs3, Sord, Sort1, Sos1, Sos2, Sowahc, Sowahd,
Sox11, Sox12, Sox13, Sox15, Sox17, Sox18, Sox21, Sox30, Sox4, Sox5, Sox7, Sox8, Sox9, Sp1, Sp100, Sp3, Sp4, Sp5, Sp9, Spa17, Spaca6, Spag1, Spag16, Spag4, Spag5,
Spag9, Sparcl1, Spart, Spast, Spata1, Spata17, Spata2, Spata20, Spata24, Spata31e2, Spata32, Spata33, Spata6, Spata6l, Spata7, Spats1, Spc24, Spc25, Spcs2, Spcs3, Spdl1, Spdye4b, Specc1, Specc1l, Speg,
Spg11, Spg7, Sphk1, Sphk2, Spib, Spic, Spice1, Spidr, Spin1, Spin4, Spindoc, Spink10, Spint2, Spmap2l, Spmip2, Spmip7, Spns1, Spns2, Spock3, Spop, Spopl, Spout1, Spp1, Sppl2a, Sppl2b,
Sppl3, Spr, Spred1, Spred2, Spred3, Spring1, Spry1, Spry2, Spry4, Spryd3, Spsb1, Spsb3, Spsb4, Spta1, Sptan1, Sptb, Sptbn1, Sptbn4, Sptlc1, Sptlc2, Sptlc3, Sptssa, Spty2d1, Sqle, Sqor,
Sqstm1, Sra1, Src, Srcap, Srcin1, Srd5a1, Srd5a3, Srebf1, Srebf2, Srek1ip1, Srf, Srfbp1, Srgap1, Srgap2, Srgap3, Srgn, Sri, Srl, Srm, Srms, Srp14, Srp19, Srp68, Srp72, Srp9,
Srpk1, Srpk2, Srpra, Srr, Srrd, Srrm1, Srrm2, Srrm3, Srrm4, Srrt, Srsf1, Srsf10, Srsf11, Srsf2, Srsf3, Srsf4, Srsf5, Srsf7, Srsf9, Srxn1, Ss18, Ss18l1, Ss18l2, Ssb, Ssbp1,
Ssbp2, Ssbp3, Ssc4d, Ssc5d, Ssh1, Ssh2, Ssh3, Ssmem1, Ssna1, Sspn, Sspo, Ssr1, Ssr2, Ssr3, Ssr4, Ssrp1, Sstr2, Ssu2, Ssu72, Ssx2ip, St13, St14, St3gal2, St3gal3, St3gal4,
St3gal5, St6gal1, St6gal2, St6galnac3, St6galnac4, St6galnac6, St7, St7l, St8sia1, St8sia2, St8sia3, St8sia4, Stab1, Stac2, Stag1, Stag2, Stag3, Stam, Stam2, Stard3nl, Stard4, Stard5, Stard6, Stard7, Stard9,
Stat3, Stat5a, Stat5b, Stat6, Stau1, Stau2, Stc2, Steap1, Steap2, Steap3, Steap4, Stil, Stim1, Stim2, Stip1, Stk10, Stk11, Stk11ip, Stk16, Stk17b, Stk24, Stk25, Stk26, Stk3, Stk31,
Stk32a, Stk32b, Stk32c, Stk33, Stk35, Stk36, Stk38, Stk38l, Stk4, Stk40, Stkld1, Stmn1, Stn1, Stom, Stoml1, Stoml2, Ston1, Ston2, Stox2, Stpg2, Stra6, Stra8, Strada, Strap, Strbp,
Strip1, Strip2, Strn3, Strn4, Stt3a, Stt3b, Stx11, Stx12, Stx16, Stx17, Stx18, Stx1a, Stx2, Stx3, Stx4a, Stx5a, Stx6, Stx7, Stx8, Stxbp1, Stxbp3, Stxbp5, Stxbp5l, Stxbp6, Styk1,
Styx, Styxl1, Sub1, Sucla2, Suclg1, Suclg2, Suco, Suds3, Sufu, Sugct, Sugp1, Sugp2, Sulf1, Sulf2, Sult1a1, Sult2b1, Sumf1, Sumf2, Sumo1, Sumo2, Sumo3, Sun1, Sun2, Suox, Supt16,
Supt3, Supt4a, Supt5, Supt6, Supt7l, Supv3l1, Surf1, Surf2, Surf4, Surf6, Susd1, Susd2, Susd3, Susd4, Susd5, Susd6, Suv39h2, Suz12, Sv2a, Sv2c, Svbp, Svil, Swap70, Swi5, Swt1,
Syap1, Syce1, Syce2, Sycp2l, Syde1, Syde2, Syf2, Syk, Sympk, Syn1, Syn2, Syn3, Syncrip, Syndig1, Syndig1l, Syne2, Syne3, Syne4, Syngap1, Syngr1, Synj1, Synj2, Synm, Synpo, Synpo2,
Synrg, Syp, Sypl1, Sypl2, Sys1, Syt1, Syt10, Syt12, Syt13, Syt14, Syt2, Syt5, Syt7, Sytl1, Syvn1, Szrd1, Szt2, T, Tab1, Tab2, Tab3, Tacc1, Tacc2, Tacc3, Taco1,
Tacr1, Tacr2, Tada1, Tada2a, Tada2b, Tada3, Taf1, Taf10, Taf11, Taf12, Taf13, Taf15, Taf1a, Taf1b, Taf1c, Taf1d, Taf3, Taf4, Taf5, Taf5l, Taf6, Taf6l, Taf7, Taf8, Taf9,
Taf9b, Tafa5, Tagln, Tagln2, Tagln3, Tal1, Tal2, Taldo1, Tamalin, Tamm41, Tanc1, Tanc2, Tango2, Tango6, Tank, Taok1, Taok2, Taok3, Tap1, Tap2, Tapbp, Tapt1, Tarbp2, Tardbp, Tars1,
Tars2, Tars3, Tas1r1, Tasor, Tasor2, Tasp1, Tatdn1, Tatdn2, Tatdn3, Tax1bp1, Tax1bp3, Taz, Tbata, Tbc1d1, Tbc1d10a, Tbc1d10b, Tbc1d10c, Tbc1d12, Tbc1d13, Tbc1d14, Tbc1d15, Tbc1d17, Tbc1d19, Tbc1d2, Tbc1d20,
Tbc1d22a, Tbc1d22b, Tbc1d23, Tbc1d24, Tbc1d31, Tbc1d4, Tbc1d5, Tbc1d7, Tbc1d8, Tbc1d8b, Tbc1d9, Tbc1d9b, Tbcc, Tbccd1, Tbcd, Tbce, Tbcel, Tbck, Tbk1, Tbkbp1, Tbl1x, Tbl1xr1, Tbl2, Tbl3, Tbp,
Tbpl1, Tbrg1, Tbrg4, Tbx1, Tbx2, Tbx20, Tbx3, Tbxa2r, Tcaf1, Tcaf2, Tcaim, Tcam1, Tcea1, Tcea2, Tcea3, Tceal9, Tceanc, Tceanc2, Tcerg1, Tcerg1l, Tcf12, Tcf15, Tcf19, Tcf25, Tcf3,
Tcf4, Tcf7, Tcf7l2, Tcfl5, Tchp, Tcirg1, Tcn2, Tcof1, Tcp1, Tcp11, Tcp11l1, Tcp11l2, Tcta, Tcte2, Tctn1, Tctn3, Tdg, Tdh, Tdp1, Tdp2, Tdrd3, Tdrd7, Tdrd9, Tdrkh, Tdrp,
Tead2, Tead3, Tec, Tecpr2, Tecrl, Tedc1, Tedc2, Teddm2, Tef, Tefm, Tek, Ten1, Tenm2, Tenm4, Tent2, Tent4a, Tent4b, Tent5a, Tent5b, Tent5c, Tent5d, Tepsin, Terb1, Terb2, Terf1,
Terf2, Tert, Tesc, Tesk1, Tesk2, Tesmin, Tet1, Tet2, Tet3, Tex10, Tex14, Tex19.1, Tex2, Tex22, Tex30, Tex50, Tex55, Tex9, Tfam, Tfap2c, Tfap4, Tfb2m, Tfcp2, Tfcp2l1, Tfdp2,
Tfeb, Tfg, Tfip11, Tfpi, Tfpt, Tfrc, Tgds, Tgfa, Tgfb1, Tgfb1i1, Tgfb3, Tgfbi, Tgfbr1, Tgfbr2, Tgfbr3, Tgfbrap1, Tgif1, Tgif2, Tgm2, Tgm3, Tgoln1, Tgs1, Thada, Thap12, Thap2,
Thap3, Thap4, Thap7, Thbd, Thbs3, Them4, Them6, Themis, Themis2, Thg1l, Thnsl1, Thoc1, Thoc2, Thoc3, Thoc6, Thoc7, Thop1, Thpo, Thra, Thrap3, Thsd4, Thsd7a, Thtpa, Thumpd1, Thumpd2,
Thumpd3, Thyn1, Tial1, Tiam1, Tiam2, Ticam1, Tie1, Tigd2, Tigd3, Timcc, Timeless, Timm10, Timm10b, Timm13, Timm17a, Timm17b, Timm21, Timm22, Timm23, Timm44, Timm50, Timm8a1, Timm8b, Timm9, Timmdc1,
Timp2, Timp3, Timp4, Tinagl1, Tinf2, Tipin, Tiprl, Tirap, Tjap1, Tjp2, Tk1, Tkt, Tlcd1, Tlcd2, Tlcd3a, Tlcd3b, Tle1, Tle3, Tle4, Tle5, Tle6, Tlk1, Tlk2, Tln1, Tln2,
Tlnrd1, Tlr3, Tlr4, Tlr6, Tlr9, Tlx2, Tlx3, Tm2d1, Tm2d2, Tm2d3, Tm4sf1, Tm4sf5, Tm7sf3, Tm9sf1, Tm9sf2, Tm9sf3, Tm9sf4, Tma16, Tma7, Tmbim1, Tmbim4, Tmbim6, Tmbim7, Tmc3, Tmc5,
Tmc6, Tmc8, Tmcc1, Tmcc2, Tmcc3, Tmco1, Tmco4, Tmed1, Tmed10, Tmed2, Tmed4, Tmed5, Tmed6, Tmed7, Tmed8, Tmed9, Tmeff1, Tmem101, Tmem106a, Tmem106b, Tmem106c, Tmem107, Tmem108, Tmem109, Tmem11,
Tmem115, Tmem116, Tmem117, Tmem119, Tmem120a, Tmem120b, Tmem121b, Tmem123, Tmem126a, Tmem126b, Tmem127, Tmem129, Tmem130, Tmem131, Tmem131l, Tmem132a, Tmem135, Tmem138, Tmem139, Tmem140, Tmem144, Tmem147, Tmem14a, Tmem150a, Tmem150b,
Tmem151a, Tmem154, Tmem156, Tmem160, Tmem161b, Tmem164, Tmem167, Tmem167b, Tmem168, Tmem169, Tmem170, Tmem170b, Tmem171, Tmem175, Tmem176a, Tmem176b, Tmem177, Tmem178, Tmem179, Tmem179b, Tmem18, Tmem183a, Tmem184b, Tmem184c, Tmem185a,
Tmem185b, Tmem186, Tmem19, Tmem191, Tmem192, Tmem198, Tmem198b, Tmem201, Tmem203, Tmem204, Tmem208, Tmem209, Tmem214, Tmem216, Tmem217, Tmem217b, Tmem219, Tmem220, Tmem221, Tmem222, Tmem223, Tmem229a, Tmem229b, Tmem230, Tmem231,
Tmem232, Tmem234, Tmem237, Tmem242, Tmem243, Tmem245, Tmem248, Tmem25, Tmem256, Tmem258, Tmem259, Tmem260, Tmem263, Tmem266, Tmem267, Tmem268, Tmem270, Tmem271rt, Tmem33, Tmem35b, Tmem38b, Tmem39a, Tmem39b, Tmem40, Tmem41a,
Tmem41b, Tmem42, Tmem43, Tmem44, Tmem47, Tmem50a, Tmem50b, Tmem51, Tmem54, Tmem59, Tmem60, Tmem63a, Tmem63b, Tmem63c, Tmem64, Tmem65, Tmem67, Tmem68, Tmem69, Tmem71, Tmem74b, Tmem79, Tmem80, Tmem86a, Tmem87a,
Tmem87b, Tmem88, Tmem89, Tmem8b, Tmem9, Tmem94, Tmem98, Tmem9b, Tmf1, Tmie, Tmpo, Tmppe, Tmprss2, Tmprss4, Tmprss5, Tmsb10, Tmsb4x, Tmt1a, Tmtc1, Tmtc2, Tmtc3, Tmtc4, Tmub1, Tmub2, Tmx1,
Tmx4, Tnc, Tnf, Tnfaip1, Tnfaip3, Tnfaip8, Tnfaip8l1, Tnfaip8l3, Tnfrsf12a, Tnfrsf14, Tnfrsf18, Tnfrsf1a, Tnfrsf21, Tnfrsf22, Tnfrsf25, Tnfrsf8, Tnfrsf9, Tnfsf10, Tnfsf11, Tnfsf12, Tnfsf13, Tnfsf13b, Tnfsfm13, Tnik, Tnip1,
Tnip2, Tnk1, Tnk2, Tnks, Tnks2, Tnni1, Tnnt1, Tnpo1, Tnpo2, Tnpo3, Tnr, Tnrc18, Tnrc6c, Tns1, Tns2, Tns3, Tob1, Tob2, Toe1, Togaram1, Togaram2, Tollip, Tom1, Tom1l1, Tomm20,
Tomm22, Tomm34, Tomm40, Tomm40l, Tomm5, Tomm6, Tomm7, Tomm70a, Top1, Top1mt, Top2a, Top2b, Top3a, Top3b, Top6bl, Topbp1, Tor1a, Tor1aip1, Tor1aip2, Tor1b, Tor2a, Tor3a, Tor4a, Tox, Tox2,
Tox4, Tpbg, Tpcn1, Tpd52, Tpgs1, Tpgs2, Tph1, Tpi1, Tpk1, Tpm1, Tpm2, Tpm3, Tpm4, Tpmt, Tpp1, Tpp2, Tppp, Tppp3, Tpr, Tpra1, Tprg1l, Tprkb, Tprn, Tpsab1, Tpst1,
Tpst2, Tpt1, Tpx2, Tra2a, Tra2b, Trabd, Trabd2b, Tradd, Traf2, Traf3, Traf3ip2, Traf4, Traf5, Traf6, Traf7, Traj28, Traj29, Traj30, Traj34, Trak1, Tram1, Tram2, Trap1, Trappc1, Trappc10,
Trappc11, Trappc14, Trappc2, Trappc2b, Trappc2l, Trappc3, Trappc5, Trappc6a, Trappc6b, Trappc8, Trappc9, Trav12-1, Trbv1, Trbv15, Trdmt1, Trex1, Trf, Trgv6, Triap1, Trib1, Trib2, Trib3, Tril, Trim11, Trim12c,
Trim14, Trim16, Trim2, Trim21, Trim24, Trim25, Trim26, Trim27, Trim28, Trim3, Trim34a, Trim35, Trim36, Trim37, Trim39, Trim41, Trim44, Trim45, Trim46, Trim47, Trim5, Trim52, Trim54, Trim56, Trim59,
Trim6, Trim62, Trim65, Trim68, Trim69, Trim71, Trim8, Trim9, Trio, Triobp, Trip10, Trip11, Trip12, Trip13, Trip4, Triqk, Trir, Trit1, Trmo, Trmt1, Trmt10a, Trmt10c, Trmt11, Trmt112, Trmt13,
Trmt1l, Trmt2a, Trmt2b, Trmt44, Trmt5, Trmt6, Trmt61a, Trmt9b, Trmu, Trnau1ap, Trnp1, Trnt1, Troap, Trp53, Trp53bp1, Trp53i13, Trp53inp1, Trp53inp2, Trp53rka, Trp53rkb, Trpc3, Trpc4ap, Trpc6, Trpm1, Trpm3,
Trpm4, Trpm6, Trpm7, Trpm8, Trps1, Trpv2, Trpv4, Trrap, Trub2, Tsacc, Tsc1, Tsc2, Tsc22d1, Tsc22d2, Tsc22d3, Tsc22d4, Tsen15, Tsen34, Tsen54, Tsfm, Tsg101, Tsga10, Tshr, Tshz1, Tsku,
Tsn, Tsnax, Tsnaxip1, Tspan1, Tspan12, Tspan13, Tspan14, Tspan15, Tspan18, Tspan2, Tspan32, Tspan33, Tspan4, Tspan8, Tspan9, Tspo, Tspyl1, Tspyl2, Tspyl3, Tsr1, Tsr2, Tsr3, Tssc4, Tssk3, Tssk6,
Tst, Tstd1, Tstd2, Tstd3, Ttbk2, Ttc1, Ttc12, Ttc13, Ttc14, Ttc16, Ttc17, Ttc19, Ttc21a, Ttc21b, Ttc22, Ttc23, Ttc27, Ttc28, Ttc29, Ttc3, Ttc32, Ttc33, Ttc36, Ttc39a, Ttc39b,
Ttc39d, Ttc4, Ttc5, Ttc7, Ttc8, Ttc9, Ttc9b, Ttc9c, Ttf1, Ttf2, Tti1, Tti2, Ttk, Ttl, Ttll10, Ttll11, Ttll12, Ttll13, Ttll3, Ttll4, Ttll5, Ttn, Ttpa, Ttpal, Ttyh1,
Ttyh3, Tuba1a, Tuba1b, Tubb2a, Tubb3, Tubb4b, Tubb5, Tubd1, Tubg1, Tubg2, Tubgcp2, Tubgcp3, Tubgcp4, Tubgcp5, Tubgcp6, Tufm, Tulp1, Tulp3, Tulp4, Tusc1, Tusc2, Tusc3, Tut1, Tut4, Tut7,
Tvp23a, Tvp23b, Twf1, Twf2, Twist1, Twnk, Twsg1, Txlna, Txlng, Txn1, Txn2, Txndc11, Txndc12, Txndc15, Txndc16, Txndc17, Txndc5, Txndc9, Txnip, Txnl1, Txnl4a, Txnl4b, Txnrd1, Txnrd2, Txnrd3,
Tyms, Tyro3, Tysnd1, Tyw1, Tyw2, Tyw3, Tyw5, Tzmp1, U2af1, U2af1l4, U2af2, U2surp, Uap1, Uap1l1, Uba2, Uba3, Uba5, Uba52, Uba6, Uba7, Ubac1, Ubac2, Ubald1, Ubald2, Ubap1,
Ubap2, Ubap2l, Ubash3a, Ubash3b, Ubb, Ubc, Ube2a, Ube2b, Ube2d1, Ube2d2a, Ube2d3, Ube2e1, Ube2e2, Ube2e3, Ube2f, Ube2g1, Ube2g2, Ube2h, Ube2i, Ube2j1, Ube2j2, Ube2k, Ube2l3, Ube2m, Ube2n,
Ube2o, Ube2q1, Ube2ql1, Ube2r2, Ube2t, Ube2v1, Ube2v2, Ube2w, Ube2z, Ube3a, Ube3b, Ube3c, Ube3d, Ube4a, Ube4b, Ubfd1, Ubiad1, Ubl3, Ubl5, Ubl7, Ublcp1, Ubn2, Ubox5, Ubp1, Ubqln1,
Ubqln4, Ubr1, Ubr3, Ubr4, Ubr5, Ubr7, Ubtd1, Ubtd2, Ubxn1, Ubxn10, Ubxn2a, Ubxn2b, Ubxn4, Ubxn6, Ubxn7, Ubxn8, Uchl1, Uchl3, Uchl5, Uck1, Uck2, Uckl1, Ucp2, Uevld, Ufc1,
Ufd1, Ufl1, Ufm1, Ufsp1, Ufsp2, Ugdh, Uggt1, Uggt2, Ugp2, Ugt8a, Uhmk1, Uhrf1, Uhrf2, Uimc1, Ulk2, Ulk3, Umad1, Unc119, Unc119b, Unc13a, Unc45a, Unc50, Unc5b, Unc5d, Unc80,
Unc93b1, Unk, Unkl, Upf1, Upf3a, Upp1, Upp2, Uprt, Uqcc3, Uqcc4, Uqcc5, Uqcc6, Uqcr10, Uqcr11, Uqcrc1, Uqcrc2, Uqcrfs1, Uqcrh, Uqcrq, Urb2, Urgcp, Uri1, Urm1, Urod, Uros,
Usb1, Use1, Usf1, Usf2, Usf3, Ush1g, Ushbp1, Uso1, Usp1, Usp10, Usp12, Usp13, Usp14, Usp15, Usp16, Usp18, Usp19, Usp2, Usp20, Usp21, Usp22, Usp24, Usp25, Usp27x, Usp28,
Usp3, Usp30, Usp31, Usp32, Usp33, Usp34, Usp35, Usp36, Usp37, Usp38, Usp39, Usp4, Usp42, Usp43, Usp44, Usp45, Usp46, Usp47, Usp48, Usp49, Usp53, Usp54, Usp6nl, Usp8, Usp9x,
Uspl1, Utf1, Utp11, Utp14b, Utp15, Utp18, Utp23, Utp25, Utp3, Utp4, Utp6, Uvrag, Uvssa, Uxs1, Uxt, Vac14, Vamp1, Vamp2, Vamp3, Vamp4, Vamp5, Vamp8, Vangl1, Vangl2, Vapa,
Vapb, Vars1, Vars2, Vash1, Vasp, Vat1l, Vav1, Vav2, Vav3, Vax2, Vcan, Vcf1, Vcpip1, Vcpkmt, Vdac1, Vdac2, Vdac3, Vdr, Vegfa, Vezf1, Vezt, Vgf, Vgll2, Vgll4, Vhl,
Vil1, Vill, Vim, Vipr1, Virma, Vkorc1, Vkorc1l1, Vldlr, Vma12, Vma21, Vma22, Vmac, Vmn1r180, Vmn1r220, Vmn1r225, Vmp1, Vnn3, Vpreb1a, Vps11, Vps13b, Vps13d, Vps18, Vps25, Vps26a, Vps26b,
Vps26c, Vps28, Vps29, Vps33a, Vps33b, Vps35l, Vps36, Vps37a, Vps37b, Vps37c, Vps37d, Vps39, Vps41, Vps45, Vps4a, Vps4b, Vps50, Vps51, Vps52, Vps53, Vps72, Vps8, Vps9d1, Vrk1, Vrk2,
Vrk3, Vrtn, Vsir, Vstm2b, Vstm2l, Vstm4, Vta1, Vti1a, Vti1b, Vwa1, Vwa2, Vwa3a, Vwa8, Vwf, Wac, Wapl, Wars1, Wars2, Wasf2, Washc1, Washc2, Washc3, Washc4, Washc5, Wasl,
Wbp1, Wbp11, Wbp1l, Wbp2, Wbp4, Wdcp, Wdfy1, Wdfy2, Wdfy3, Wdhd1, Wdpcp, Wdr1, Wdr11, Wdr12, Wdr13, Wdr17, Wdr18, Wdr24, Wdr25, Wdr26, Wdr3, Wdr31, Wdr33, Wdr36, Wdr37,
Wdr38, Wdr4, Wdr41, Wdr43, Wdr44, Wdr45, Wdr45b, Wdr46, Wdr47, Wdr48, Wdr5, Wdr53, Wdr54, Wdr5b, Wdr6, Wdr62, Wdr7, Wdr70, Wdr73, Wdr74, Wdr75, Wdr76, Wdr81, Wdr82, Wdr83,
Wdr83os, Wdr89, Wdr90, Wdr91, Wdr93, Wdr95, Wdsub1, Wdtc1, Wee1, Wfdc10, Wfdc2, Wfdc3, Wfs1, Whamm, Whr1, Whrn, Wif1, Wipf1, Wipf2, Wipf3, Wipi1, Wipi2, Wiz, Wnk1, Wnt11,
Wnt3, Wnt4, Wnt5a, Wnt5b, Wnt8a, Wrap53, Wrap73, Wrn, Wrnip1, Wsb1, Wsb2, Wscd1, Wtap, Wtip, Wwc1, Wwc2, Wwox, Wwp1, Wwtr1, Xab2, Xaf1, Xbp1, Xdh, Xiap, Xk,
Xkr4, Xkr5, Xkr6, Xkr8, Xndc1, Xntrpc, Xpa, Xpc, Xpnpep1, Xpnpep3, Xpo1, Xpo4, Xpo5, Xpo6, Xpo7, Xpot, Xpr1, Xrcc1, Xrcc2, Xrcc3, Xrcc4, Xrcc5, Xrcc6, Xrn1, Xrn2,
Xrra1, Xtbd1, Xxylt1, Xylt1, Xylt2, Yae1d1, Yaf2, Yap1, Yars1, Yars2, Ybx1, Ybx2, Ybx3, Yes1, Yif1a, Yif1b, Yipf2, Yipf3, Yipf4, Yipf6, Yjefn3, Ykt6, Yme1l1, Ypel1, Ypel2,
Ypel3, Ypel5, Yrdc, Ythdc1, Ythdf1, Ythdf2, Ythdf3, Ywhab, Ywhae, Ywhag, Ywhah, Ywhaq, Ywhaz, Yy1, Yy2, Zap70, Zbed3, Zbed4, Zbed6, Zbp1, Zbtb1, Zbtb10, Zbtb11, Zbtb12, Zbtb14,
Zbtb16, Zbtb17, Zbtb18, Zbtb2, Zbtb20, Zbtb21, Zbtb22, Zbtb24, Zbtb25, Zbtb26, Zbtb3, Zbtb33, Zbtb34, Zbtb35, Zbtb37, Zbtb38, Zbtb40, Zbtb41, Zbtb42, Zbtb44, Zbtb45, Zbtb46, Zbtb47, Zbtb48, Zbtb49,
Zbtb5, Zbtb6, Zbtb7a, Zbtb7b, Zbtb7c, Zbtb8a, Zbtb8os, Zbtb9, Zc2hc1a, Zc3h10, Zc3h11a, Zc3h12a, Zc3h12c, Zc3h13, Zc3h14, Zc3h15, Zc3h18, Zc3h3, Zc3h4, Zc3h6, Zc3h7a, Zc3h8, Zc3hav1l, Zc3hc1, Zcchc10,
Zcchc14, Zcchc17, Zcchc2, Zcchc24, Zcchc3, Zcchc4, Zcchc7, Zcchc8, Zcchc9, Zcrb1, Zdhhc12, Zdhhc13, Zdhhc14, Zdhhc16, Zdhhc17, Zdhhc18, Zdhhc2, Zdhhc20, Zdhhc21, Zdhhc23, Zdhhc24, Zdhhc3, Zdhhc4, Zdhhc5, Zdhhc6,
Zdhhc7, Zeb1, Zeb2, Zer1, Zfand1, Zfand2a, Zfand2b, Zfand3, Zfand4, Zfand5, Zfas1, Zfat, Zfc3h1, Zfhx2, Zfhx3, Zfhx4, Zfp1008, Zfp101, Zfp105, Zfp106, Zfp11, Zfp110, Zfp111, Zfp113, Zfp119a,
Zfp12, Zfp120, Zfp128, Zfp13, Zfp142, Zfp143, Zfp146, Zfp148, Zfp157, Zfp169, Zfp174, Zfp180, Zfp184, Zfp189, Zfp207, Zfp213, Zfp217, Zfp219, Zfp229, Zfp235, Zfp236, Zfp24, Zfp251, Zfp260, Zfp263,
Zfp266, Zfp267, Zfp273, Zfp275, Zfp276, Zfp277, Zfp280b, Zfp280c, Zfp280d, Zfp281, Zfp282, Zfp287, Zfp292, Zfp3, Zfp300, Zfp316, Zfp318, Zfp319, Zfp322a, Zfp326, Zfp329, Zfp335, Zfp341, Zfp346, Zfp35,
Zfp354a, Zfp354b, Zfp358, Zfp36, Zfp362, Zfp365, Zfp367, Zfp369, Zfp36l1, Zfp36l2, Zfp36l3, Zfp37, Zfp382, Zfp383, Zfp384, Zfp385c, Zfp386, Zfp39, Zfp395, Zfp397, Zfp398, Zfp40, Zfp407, Zfp408, Zfp41,
Zfp410, Zfp420, Zfp422, Zfp423, Zfp426, Zfp428, Zfp438, Zfp444, Zfp446, Zfp451, Zfp455, Zfp46, Zfp462, Zfp467, Zfp473, Zfp493, Zfp503, Zfp507, Zfp51, Zfp511, Zfp512, Zfp512b, Zfp513, Zfp516, Zfp518a,
Zfp518b, Zfp521, Zfp523, Zfp524, Zfp526, Zfp532, Zfp536, Zfp551, Zfp553, Zfp558, Zfp560, Zfp566, Zfp568, Zfp57, Zfp574, Zfp579, Zfp58, Zfp580, Zfp592, Zfp593, Zfp595, Zfp597, Zfp598, Zfp60, Zfp605,
Zfp606, Zfp607b, Zfp608, Zfp609, Zfp61, Zfp617, Zfp618, Zfp619, Zfp62, Zfp622, Zfp623, Zfp629, Zfp637, Zfp638, Zfp639, Zfp64, Zfp641, Zfp644, Zfp646, Zfp65, Zfp652, Zfp653, Zfp655, Zfp658, Zfp661,
Zfp664, Zfp667, Zfp668, Zfp672, Zfp687, Zfp688, Zfp689, Zfp69, Zfp691, Zfp692, Zfp697, Zfp7, Zfp703, Zfp704, Zfp706, Zfp707, Zfp708, Zfp709, Zfp710, Zfp712, Zfp719, Zfp729a, Zfp74, Zfp740, Zfp746,
Zfp747, Zfp747l1, Zfp748, Zfp750, Zfp758, Zfp760, Zfp763, Zfp764, Zfp764l1, Zfp768, Zfp770, Zfp771, Zfp777, Zfp784, Zfp786, Zfp787, Zfp788, Zfp790, Zfp791, Zfp800, Zfp809, Zfp810, Zfp82, Zfp821, Zfp827,
Zfp830, Zfp839, Zfp84, Zfp846, Zfp85, Zfp850, Zfp865, Zfp866, Zfp87, Zfp874a, Zfp874b, Zfp882, Zfp90, Zfp91, Zfp92, Zfp93, Zfp933, Zfp94, Zfp940, Zfp944, Zfp946, Zfp948, Zfp949, Zfp950, Zfp954,
Zfp956, Zfp958, Zfp959, Zfp960, Zfp989, Zfp994, Zfp998, Zfpl1, Zfpm1, Zfr, Zfx, Zfyve19, Zfyve26, Zfyve27, Zfyve28, Zfyve9, Zglp1, Zgpat, Zgrf1, Zhx1, Zhx2, Zhx3, Zik1, Zim1, Zkscan1,
Zkscan14, Zkscan17, Zkscan2, Zkscan3, Zkscan5, Zkscan6, Zkscan8, Zmat1, Zmat3, Zmat4, Zmat5, Zmiz1, Zmiz2, Zmpste24, Zmym1, Zmym2, Zmym3, Zmym4, Zmym5, Zmym6, Zmynd10, Zmynd11, Zmynd12, Zmynd15, Zmynd19,
Zmynd8, Znfx1, Zng1, Znhit1, Znhit2, Znhit3, Znhit6, Znrd2, Znrf1, Znrf2, Znrf3, Zpbp2, Zpr1, Zranb1, Zranb2, Zranb3, Zrsr2-ps1, Zscan10, Zscan12, Zscan20, Zscan21, Zscan22, Zscan25, Zscan26, Zscan29
